CGAUAAA
Arabidopsis thaliana, miEAA, miRBase Seed family mature

microRNAs (2):
ath-miR162a-3p, ath-miR162b-3p
